Organism: Homo sapiens
Source: miEAA, GO Annotations indirect mature

microRNAs (23):
hsa-miR-122-5p hsa-miR-1304-3p hsa-miR-143-5p hsa-miR-221-5p hsa-miR-29b-2-5p hsa-miR-3135b hsa-miR-3652 hsa-miR-4423-5p hsa-miR-4430 hsa-miR-4695-3p hsa-miR-4772-3p hsa-miR-504-3p hsa-miR-564 hsa-miR-5693 hsa-miR-5698 hsa-miR-6499-3p hsa-miR-6501-5p hsa-miR-6736-3p hsa-miR-6787-3p hsa-miR-6890-3p hsa-miR-744-3p hsa-miR-8073 hsa-miR-891a-3p

microRNA set: uroporphyrinogen-III synthase activity (GO:0004852)
